Kupffer's vesicle development
Danio rerio, FishEnrichr library Phenotype GeneRIF Predicted zscore

Set type: genes predicted for the term from their co-expression with genes already linked to it

Genes (69):
- ahi1 (Abelson helper integration site 1)
- ajuba (ajuba LIM protein)
- aldh1a2 (aldehyde dehydrogenase 1 family, member A2)
- amotl2a (angiomotin like 2a)
- aspm (assembly factor for spindle microtubules)
- aurka (aurora kinase A)
- cdc25b (cell division cycle 25B)
- cdk2 (cyclin dependent kinase 2)
- cdkl1 (cyclin dependent kinase like 1 (CDC2 related kinase))
- cep72 (centrosomal protein 72)
- cetn4 (centrin 4)
- cfap53 (cilia and flagella associated protein 53)
- daw1 (dynein assembly factor with WD repeats 1)
- dld (deltaD)
- dmrt1 (doublesex and mab-3 related transcription factor 1)
- dnaaf4 (dynein axonemal assembly factor 4)
- drc4 (dynein regulatory complex subunit 4)
- dtnba (dystrobrevin, beta a)
- dvl2 (dishevelled segment polarity protein 2)
- ehd1b (EH domain containing 1b)
- elavl2 (ELAV like RNA binding protein 2)
- esco2 (establishment of sister chromatid cohesion N-acetyltransferase 2)
- fbl (fibrillarin rRNA 2'-O-methyltransferase)
- fgf3 (fibroblast growth factor 3)
- foxj1a (forkhead box J1a)
- frem1b (Fras1 related extracellular matrix 1b)
- fzd7a (frizzled class receptor 7a)
- gpc4 (glypican 4)
- gsdf (gonadal somatic cell derived factor)
- her2 (hairy-related 2)
- hmmr (hyaluronan mediated motility receptor)
- id1 (inhibitor of DNA binding 1, HLH protein)
- ift56 (intraflagellar transport 56)
- itga5 (integrin subunit alpha 5)
- jam3b (junctional adhesion molecule 3b)
- kif11 (kinesin family member 11)
- kif17 (kinesin family member 17)
- lamb1a (laminin subunit beta 1a)
- lfng (LFNG O-fucosylpeptide 3-beta-N-acetylglucosaminyltransferase)
- ncaph (non-SMC condensin I complex, subunit H)
- ncln (nicalin)
- nog1 (noggin 1)
- nrarpa (NOTCH regulated ankyrin repeat protein a)
- nusap1 (nucleolar and spindle associated protein 1)
- oc90 (otoconin 90)
- odad3 (outer dynein arm docking complex subunit 3)
- pard6gb (par-6 family cell polarity regulator gamma b)
- piwil1 (piwi-like RNA-mediated gene silencing 1)
- prim1 (DNA primase subunit 1)
- racgap1 (Rac GTPase activating protein 1)
- rbmx (RNA binding motif protein X-linked)
- ror2 (receptor tyrosine kinase-like orphan receptor 2)
- ruvbl2 (RuvB-like AAA ATPase 2)
- sae1 (SUMO1 activating enzyme subunit 1)
- selenoh (selenoprotein H)
- slc2a10 (solute carrier family 2 member 10)
- slc43a1a (solute carrier family 43 member 1a)
- smo (smoothened, frizzled class receptor)
- snai1a (snail family zinc finger 1a)
- snu13b (SNU13 homolog, small nuclear ribonucleoprotein b (U4/U6.U5))
- ssrp1a (structure specific recognition protein 1a)
- sycp1 (synaptonemal complex protein 1)
- tmem67 (transmembrane protein 67)
- ttk (ttk protein kinase)
- vangl2 (VANGL planar cell polarity protein 2)
- wls (Wnt ligand secretion mediator)
- wnt5b (wingless-type MMTV integration site family, member 5b)
- yap1 (Yes1 associated transcriptional regulator)
- ybx1 (Y box binding protein 1)
